# phototoxic dermatitis

Organism: Rattus norvegicus
Source: Rat Genome Database disease ontology annotations
Evidence codes: ISO sequence orthology

An irritant dermatitis that is caused or precipitated by exposure to ultraviolet sunlight, or by mediating phototoxic or photoallergic material in response to ultraviolet sunlight.

Genes annotated directly (1):
- Fzd6 (frizzled class receptor 6): ISO from ClinVar PMID:25741868

Identifier: DOID:4407
Synonyms: photosensitisation reaction; photosensitive dermatitis; photosensitiveness; phototoxic contact dermatitides; phototoxic contact dermatitis; phototoxic dermatitides
Parent terms: is a irritant dermatitis; is a photosensitivity disease
